Organism: Homo sapiens
Source: Rat Genome Database disease ontology annotations
Evidence codes: IAGP association of genotype and phenotype

Genes annotated directly (1):
- SCN8A (sodium voltage-gated channel alpha subunit 8): IAGP from ClinVar; IAGP from OMIM; IAGP from ClinVar PMID:18414213; 3 more

Disease: benign familial infantile seizures 5
A benign familial infantile epilepsy that is characterized by afebrile partial complex or generalized tonic-clonic seizures occurring between 3 and 12 months of age with a good response to medication and no neurologic sequelae and that has material basis in mutation in the SCN8A gene on chromosome 12q13.
Identifier: DOID:0081118
Synonyms: benign familial infantile convulsions 5; BFIC5; BFIS5
Parent terms: is a autosomal dominant disease; is a benign familial infantile epilepsy
